# Nuclear Envelope Breakdown

Organism: Homo sapiens
Source: miEAA, miRPathDB Reactome mature

microRNAs (16):
hsa-miR-30a-3p, hsa-miR-5007-5p, hsa-miR-635, hsa-miR-184, hsa-miR-423-3p, hsa-miR-8067, hsa-miR-125b-5p, hsa-miR-92a-3p, hsa-miR-23a-3p, hsa-miR-6508-5p, hsa-miR-4642, hsa-miR-22-3p, hsa-miR-3161, hsa-miR-376a-2-5p, hsa-miR-652-3p, hsa-miR-3126-3p
